Organism: Homo sapiens
Source: miEAA, NPInter precursor

microRNAs (1):
- hsa-mir-32

microRNA set: RP11-834C11.6
